PFOCR Pathways 2023
Organism: Homo sapiens
Source: Enrichr
Each entry lists genes read from a pathway figure of a published paper.

CAT, MAL, MET, CIT, TYR (PMC6676383 F5)
LATS2, LATS1, MMP2, CDH1, MST1 (PMC7905558 F7)
TBK1, ENPP1, PDE12, IRF3, CGAS (PMC6891441 F1)
DHRS9, IRS1, RBP1, PDK4, FOXO1 (PMC7002394 F10)
IL6, BCL2, IGF1, VCAM1, EZH2, ICAM1 (PMC7827005 F2)
AKT1, BCL2, BAX, GNL1, ERP29, BID (PMC7927199 F9)
RHEB, BAD, PI3, PTEN, TSC2, TSC1, KRAS (PMC2805044 F1)
LIN28B, AIFM3, CDH1, HMGA2, UFC1, PTEN, GC, NKD1 (PMC7366241 F1)
RAD51, MYB, MRE11, ATM, GC, CDC20 (PMC8027222 F6)
RPTOR, PARP2, MDH1, SIRT1, MARK3 (PMC7016007 F7)
GSK3B, CD4, GCLC, CAT, FYN (PMC7641865 F8)
FES, PC, FER, PCX, MAK, C2 (PMC7247011 F5)
BCAR3, SRC, MYC, ATM, IGF1, MTOR, EGFR, ATR (PMC7490765 F5)
DCAF1, EME1, PLK1, ATM, ATR (PMC7472745 F5)
SOCS3, IL22, IL6, STAT3, IL22B, S1PR1 (PMC7437079 F3)
MLH1, MGMT, IGFBP7, BRAF, KRAS (PMC4405010 F1)
TGFB1, ACE, BAX, GATA4, MMP9 (PMC7168569 F1)
TRAF6, IRF3, TRAF3, IRAK4, IRF7 (PMC8014260 F1)
CXCL10, CYLD, TBK1, IRF3, TRAF3, TRIM27, DTX4, TRIM21 (PMC7824874 F3)
CPT1B, CPT2, TFAM, PNPLA2, PDK2 (PMC3784205 F6)
SIRPA, CD28, CTLA4, HMGB1, CGAS, CD47 (PMC6420874 F1)
RHEB, FKBP8, PTEN, TSC2, TSC1, AGPAT1, PRKAA1, LPA (PMC4203741 F5)
TBK1, IRF3, ATM, CGAS, ULK1, MTOR (PMC8052633 F3)
SSB, RAD51, CDK2, ATR, ATRIP (PMC7226483 F5)
ELF2, RNASEL, OAS3, IRF3, IRF7 (PMC6906582 F4)
PLN, MYL2, MYL3, DMD, MYH6 (PMC6996500 F8)
ELF2, XBP1, HSF1, ATF6, ATF4 (PMC7158223 F2)
GGNBP2, POMP, COPS2, VDAC1, PIAS1, MAPRE1 (PMC7733924 F6)
MAVS, TBK1, IRF3, TRAF3, ADAP2 (PMC5335504 F9)
MAK, FOS, RAC1, NFATC1, EIF2A, ATF4 (PMC8016635 F3)
PINK1, GBA1, ATP13A2, LRRK2, VPS13C, VPS35 (PMC6707858 F1)
C5, XBP1, GCA, TCN1, ATF6, C2 (PMC4249087 F8)
PTH, FAS, ACY1, LPA, FADS2 (PMC7143722 F3)
ACAN, POR, FER, SI, VIM (PMC7710791 F2)
APC, LRP6, LRP5, PTEN, DKK1, CCN2 (PMC6509750 F3)
ATF3, CAD, KEAP1, GAPDH-PS15, F3, ALDOA, GAPDH (PMC7382747 F3)
MYD88, STAT1, CXCR4, TRAF6, IRAK1, IRAK4 (PMC4087671 F1)
MYD88, IRAK2, ATG16L1, TRAF6, IRAK1, NOD1, NOD2, IRAK4 (PMC4364059 F2)
LATS2, BRD4, LATS1, IRS1, IRS2, GRB2, AMOT, C3 (PMC7593515 F3)
CYP27A1, ABCA1, PPARA, ABCG1, FMO3, CYP7A1, CD36 (PMC6214130 F2)
